Organism: Homo sapiens
Source: miEAA, GO Annotations indirect mature

microRNAs (85):
hsa-miR-122-5p hsa-miR-1226-5p hsa-miR-1238-3p hsa-miR-1249-5p hsa-miR-1251-3p hsa-miR-129-1-3p hsa-miR-129-2-3p hsa-miR-132-5p hsa-miR-149-3p hsa-miR-15b-3p hsa-miR-2681-3p hsa-miR-298 hsa-miR-31-3p hsa-miR-3126-5p hsa-miR-3150b-3p hsa-miR-3154 hsa-miR-3158-3p hsa-miR-3179 hsa-miR-3180-5p hsa-miR-3689d hsa-miR-378a-3p hsa-miR-382-3p hsa-miR-3913-3p hsa-miR-4434 hsa-miR-4446-3p
hsa-miR-4510 hsa-miR-4516 hsa-miR-451b hsa-miR-4685-5p hsa-miR-4688 hsa-miR-4689 hsa-miR-4705 hsa-miR-4710 hsa-miR-4716-3p hsa-miR-4723-5p hsa-miR-4728-5p hsa-miR-4784 hsa-miR-484 hsa-miR-5088-5p hsa-miR-5187-3p hsa-miR-5189-5p hsa-miR-5197-3p hsa-miR-520a-5p hsa-miR-525-5p hsa-miR-545-3p hsa-miR-5698 hsa-miR-5703 hsa-miR-6127 hsa-miR-6129 hsa-miR-6130
hsa-miR-6133 hsa-miR-6134 hsa-miR-615-5p hsa-miR-627-3p hsa-miR-670-3p hsa-miR-6731-5p hsa-miR-6734-5p hsa-miR-6743-5p hsa-miR-6760-5p hsa-miR-6770-5p hsa-miR-6785-5p hsa-miR-6794-5p hsa-miR-6797-5p hsa-miR-6798-5p hsa-miR-6825-5p hsa-miR-6834-5p hsa-miR-6837-5p hsa-miR-6851-5p hsa-miR-6858-5p hsa-miR-6870-5p hsa-miR-6873-5p hsa-miR-6875-5p hsa-miR-6883-5p hsa-miR-6886-3p hsa-miR-6890-5p
hsa-miR-7-5p hsa-miR-7106-5p hsa-miR-7111-5p hsa-miR-7113-5p hsa-miR-765 hsa-miR-7704 hsa-miR-7855-5p hsa-miR-8085 hsa-miR-9500 hsa-miR-98-5p

microRNA set: positive regulation of synaptic transmission, GABAergic (GO:0032230)
